Organism: Homo sapiens
Source: DisGeNET, all sources
Class: Disease or Syndrome

Score 0.1 to 0.3 (16):
APC BRAF CTNNB1 IDS IL11RA MMP2 MMP14 NF2 PDGFB PTPN11 SMARCB1 TP53 ZIC1 SOST SUFU FAM111A

Score below 0.1, mostly text-mined (19):
CSF2 LAMC2 MOG PLXNA2 DPYSL5 AQP4 CALCA CD38 ENO2 GFAP GH1 MTRR NBN S100A12 SHMT1 STAT3 TERT VEGFA IGLV1-44

Disease: Papilledema
UMLS: C0030353
